# mammary duct terminal end bud growth

Organism: Mus musculus
Source: Gene Ontology annotations
Aspect: biological process
Evidence codes: IMP mutant phenotype; ISO sequence orthology

The morphogenetic growth of the large, club-shaped terminal end of a mammary gland duct during prepubertal growth and during puberty.

Genes annotated directly (8):
- Ahr (aryl-hydrocarbon receptor): involved in, ISO
- Ccl11 (C-C motif chemokine ligand 11): acts upstream of or within, IMP PMID:10804170
- Csf1 (colony stimulating factor 1 (macrophage)): acts upstream of or within, IMP PMID:10804170
- Kdm5b (lysine demethylase 5B): acts upstream of or within, IMP PMID:24802759
- Mst1 (macrophage stimulating 1 (hepatocyte growth factor-like)): acts upstream of or within, IMP PMID:25049204
- Robo1 (roundabout guidance receptor 1): acts upstream of or within, IMP PMID:16439476
- Slc12a2 (solute carrier family 12, member 2): acts upstream of or within, IMP PMID:12040017
- Slit2 (slit guidance ligand 2): acts upstream of or within, IMP PMID:16439476

Identifier: GO:0060763
Parent terms: is a developmental growth involved in morphogenesis; part of mammary gland duct morphogenesis
